Plethodon jordani: curated Gene Ontology annotations
Source: UniProt-GOA
Evidence codes: ISS sequence or structural similarity

extracellular region (cellular component, GO:0005576)
- WNT-7A (Protein Wnt-7a): located in, ISS
- WNT-10B (Protein Wnt-10b): located in, ISS
- WNT-3A (Protein Wnt-3a): located in, ISS
- WNT-10A (Protein Wnt-10a): located in, ISS

canonical Wnt signaling pathway (biological process, GO:0060070)
- WNT-3A: involved in, ISS

muscle cell differentiation (biological process, GO:0042692)
- WNT-5B (Protein Wnt-5b): involved in, ISS

positive regulation of convergent extension involved in gastrulation (biological process, GO:1904105)
- WNT-5B: involved in, ISS

positive regulation of non-canonical Wnt signaling pathway (biological process, GO:2000052)
- WNT-5B: involved in, ISS
